protein homooligomerization (GO:0051260)
Rattus norvegicus, miEAA, GO Annotations indirect mature

microRNAs (4):
- rno-miR-181a-5p
- rno-miR-195-5p
- rno-miR-218a-5p
- rno-miR-290
